Organism: Rattus norvegicus
Source: Reactome, Enrichment Map gene sets
Note: members projected from human orthologs

Genes (75):
- AABR07059877.1
- Alg1 (ALG1, chitobiosyldiphosphodolichol beta-mannosyltransferase)
- Alg12 (ALG12, alpha-1,6-mannosyltransferase)
- Alg13 (ALG13, UDP-N-acetylglucosaminyltransferase subunit)
- Alg14 (ALG14, UDP-N-acetylglucosaminyltransferase subunit)
- Alg2 (ALG2, alpha-1,3/1,6-mannosyltransferase)
- Alg3 (ALG3, alpha-1,3- mannosyltransferase)
- Alg5 (ALG5, dolichyl-phosphate beta-glucosyltransferase)
- Alg6 (ALG6, alpha-1,3-glucosyltransferase)
- Alg8 (ALG8, alpha-1,3-glucosyltransferase)
- Alg9 (ALG9, alpha-1,2-mannosyltransferase)
- Amdhd2 (amidohydrolase domain containing 2)
- Cmas (cytidine monophosphate N-acetylneuraminic acid synthetase)
- Ctsa (cathepsin A)
- Dhdds (dehydrodolichyl diphosphate synthase subunit)
- Dhrsx (dehydrogenase/reductase X-linked)
- Dolk (dolichol kinase)
- Dolpp1 (dolichyldiphosphatase 1)
- Dpagt1 (dolichyl-phosphate N-acetylglucosaminephosphotransferase 1)
- Dpm1 (dolichyl-phosphate mannosyltransferase subunit 1, catalytic)
- Dpm2 (dolichyl-phosphate mannosyltransferase subunit 2, regulatory)
- Dpm3 (dolichyl-phosphate mannosyltransferase subunit 3, regulatory)
- Fcsk (fucose kinase)
- Fpgt (fucose-1-phosphate guanylyltransferase)
- Fuom (fucose mutarotase)
- Gfpt1 (glutamine fructose-6-phosphate transaminase 1)
- Gfpt2 (glutamine-fructose-6-phosphate transaminase 2)
- Gfus (GDP-L-fucose synthase)
- Glb1 (galactosidase, beta 1)
- Gmds (GDP-mannose 4, 6-dehydratase)
- Gmppa (GDP-mannose pyrophosphorylase A)
- Gmppb (GDP-mannose pyrophosphorylase B)
- Gne (glucosamine (UDP-N-acetyl)-2-epimerase/N-acetylmannosamine kinase)
- Hk1 (hexokinase 1)
- Mpdu1 (mannose-P-dolichol utilization defect 1)
- Mpi (mannose phosphate isomerase)
- Mvd (mevalonate diphosphate decarboxylase)
- Nagk (N-acetylglucosamine kinase)
- Nanp (N-acetylneuraminic acid phosphatase)
- Nans (N-acetylneuraminate synthase)
- Neu1 (neuraminidase 1)
- Neu2 (neuraminidase 2)
- Neu3 (neuraminidase 3)
- Neu4 (neuraminidase 4)
- Npl (N-acetylneuraminate pyruvate lyase)
- Nudt14 (nudix hydrolase 14)
- Nus1 (NUS1 dehydrodolichyl diphosphate synthase subunit)
- Pgm3 (phosphoglucomutase 3)
- Pmm1 (phosphomannomutase 1)
- Pmm2 (phosphomannomutase 2)
- Renbp (renin binding protein)
- Slc35a1 (solute carrier family 35 member A1)
- Slc35c1 (solute carrier family 35 member C1)
- Srd5a3 (steroid 5 alpha-reductase 3)
- St3gal1 (ST3 beta-galactoside alpha-2,3-sialyltransferase 1)
- St3gal2 (ST3 beta-galactoside alpha-2,3-sialyltransferase 2)
- St3gal3 (ST3 beta-galactoside alpha-2,3-sialyltransferase 3)
- St3gal4 (ST3 beta-galactoside alpha-2,3-sialyltransferase 4)
- St3gal5 (ST3 beta-galactoside alpha-2,3-sialyltransferase 5)
- St3gal6 (ST3 beta-galactoside alpha-2,3-sialyltransferase 6)
- St6gal1 (ST6 beta-galactoside alpha-2,6-sialyltransferase 1)
- St6gal2 (ST6 beta-galactoside alpha-2,6-sialyltransferase 2)
- St6galnac1 (ST6 N-acetylgalactosaminide alpha-2,6-sialyltransferase 1)
- St6galnac2 (ST6 N-acetylgalactosaminide alpha-2,6-sialyltransferase 2)
- St6galnac3 (ST6 N-acetylgalactosaminide alpha-2,6-sialyltransferase 3)
- St6galnac4 (ST6 N-acetylgalactosaminide alpha-2,6-sialyltransferase 4)
- St6galnac5 (ST6 N-acetylgalactosaminide alpha-2,6-sialyltransferase 5)
- St6galnac6 (ST6 N-acetylgalactosaminide alpha-2,6-sialyltransferase 6)
- St8sia1 (ST8 alpha-N-acetyl-neuraminide alpha-2,8-sialyltransferase 1)
- St8sia2 (ST8 alpha-N-acetyl-neuraminide alpha-2,8-sialyltransferase 2)
- St8sia3 (ST8 alpha-N-acetyl-neuraminide alpha-2,8-sialyltransferase 3)
- St8sia4 (ST8 alpha-N-acetyl-neuraminide alpha-2,8-sialyltransferase 4)
- St8sia5 (ST8 alpha-N-acetyl-neuraminide alpha-2,8-sialyltransferase 5)
- St8sia6 (ST8 alpha-N-acetyl-neuraminide alpha-2,8-sialyltransferase 6)
- Uap1 (UDP-N-acetylglucosamine pyrophosphorylase 1)

Pathway: Biosynthesis of the N-glycan precursor (dolichol lipid-linked oligosaccharide, LLO) and transfer to a nascent protein
Identifier: R-RNO-446193.1
